ZNF701 (zinc finger protein 701)
Homo sapiens, ChEA3 tissue library, circulatory

Content: genes co-expressed with the factor in samples of this tissue

Co-expressed genes (300):
ALG10 AL138479.3 MORN3 PRKCQ CCT4P2 RP11-206L10.8 RP11-178C3.6 ABCG5 RP11-829H16.5 SMPD4P1 RP11-144C15.1 ZNF101P2 PRKN MRPL37P1 RP11-369K16.1 HSPE1P18 MIA2 RP11-490K7.4 RP11-767N6.2 TBCAP3 CD1C CASP16P RP11-577H5.1 ZNF81 TSPAN32
FAM209B NSRP1P1 RPL23AP58 RFPL2 AC011816.1 CRIP1P2 ARSF CCL19 RP11-454H13.1 CRIP1P4 RP11-187E13.3 ATP13A5 HIF1AP1 CH17-262O2.2 KB-1410C5.4 OFD1P13Y HPGDS RPL30P1 ALK ZNF165 TRAJ26 AC087651.2 HPCAL4 RAD1P2 ZNF8-ERVK3-1
CCNT2P1 RP11-537I16.2 EIF1P4 H2BW1 CLECL1 APOOP5 TRAJ53 AC010150.1 TRBV14 CTLA4 TRAV26-1 RP11-161H23.8 OR5K2 SUMO1P1 IL27 RP3-323K23.3 OR8S1 SIRPB3P PABPC1P5 AC254995.1 NIPA2P2 TRAV13-1 RP5-1053E7.2 IPMKP1 RP11-439K3.4
AC208162.1 AC225828.1 AC254847.1 CXorf65 RP13-483F6.2 RP11-640N20.1 SNRPGP1 RP3-437C15.1 RP11-753C18.8 AC073551.1 FPR2 RP11-77K12.7 SERTAD4BP AF277315.13 RP11-328L11.1 PABPC1P3 ZNF14 AC090154.1 TRGV3 CTSG CTD-2017D15.1 OR10AE3P CCDC77 CTD-3141N22.1 RP11-478C6.4
PROX2 S100A8 RP11-249C24.12 RP11-307O1.1 TNFRSF18 CYCSP55 KRASP1 EEF1A1P39 AL355480.3 RP3-403A15.1 FXYD7 CLEC4A RP11-496H1.1 FCER1A RP11-356M17.1 CTC-559E9.6 RPL7AP12 RPS29P13 RP11-262M14.2 TRGVB AL353898.1 CCL15 ABHD17AP3 ZNF257 AMZ2P2
RFX4 FMO3 RP11-294O2.1 RP4-612B18.3 RP11-162A23.5 CYP2F1 RP11-164N20.2 XX-CR54.1 RP11-344N17.11 COX7CP1 CYP2D7 FAAH2 KRTCAP3 PINLYP RP11-511B7.1 PDCD1 IGDCC3 RPL38P4 MYL11 CELA2A CCT6A3P ELOCP32 RP4-539M6.18 AF165138.7 HNRNPA1P3
FLACC1 EIF1P5 AKR1C7P OTOG NPM1P22 RP4-736I12.1 RP11-122C5.2 XXBAC-BCX105G6.12 TMEM210 RP11-108B14.4 PNLIPRP1 OTUD7A USP9YP3 ZDHHC4P1 AC104843.4 RP11-666A8.11 HLA-DRB2 RP11-402J7.2 PAX3 RP11-270C12.3 IMMP1L RP11-502F1.2 OR1J1 H2BW2 CTC-463N11.1
AC006445.6 RP11-209A2.1 CYCSP46 TRAF6P1 UGT2B15 FGF21 AC105052.1 SLC6A11 RP11-497K15.1 UBE2L4 ARL4AP1 RP11-259P15.1 RP11-654E17.2 CTD-2651B20.5 RP11-216N21.1 RPL21P40 RP11-183C12.1 ZNF57 HNRNPA1P68 RP11-446E24.4 NPIPA3 RP11-112N19.1 FMO4 RP11-104C4.6 RP11-686D22.6
AIPL1 TIMM17BP1 BEST2 NDUFB4P9 CRADD RP11-91I11.1 RPL12P30 RAC1P1 FRG1KP IPO7P1 YWHAEP7 ENPP7P8 RPL21P136 RP11-25H11.1 TRGV2 RP11-451M19.2 CATSPERB COX4I1P2 RP11-254B13.4 RPL21P107 MRPS21P3 LYLDT1 RP11-290D2.5 RP11-504P24.5 RP11-365O16.1
DYNLL1P6 AC006445.7 SLC52A1 PPIAP20 TRAV12-3 RP11-363H12.1 ADGRG4 RPL29P25 RPS26P34 RP11-436J20.1 DSG3 EIF5P1 AC005086.1 DMRT1 RPS3AP1 RP11-157F20.1 RP11-490D19.8 FAM217B AC096649.1 RPL5P20 P2RX3 CFAP52 MYO1G RP11-77O7.1 TMPRSS11BNL
SEPTIN7P3 DDX10P1 SPTLC1P5 MISFA TAGAP SNX31 CYRIB TP53AIP1 NPM1P42 HSD17B7P2 IMMP1LP2 RP11-959I15.1 PTPN6 CTB-88F18.3 CYP4F30P RP11-402K9.1 C9orf50 ANGPT4 RP11-212D19.4 EIF1P3 MICOS10P2 RPS8P6 RP3-481F12.1 LSM3P3 RP11-175I6.1
HRK LTB SH2D1A RP11-193F5.4 RP11-364B6.2 ZNF670 RP11-321A17.3 RP11-290L7.5 YWHAZP6 FAM153A CDC42P6 NPM1P2 TRAV18 RSBN1L CTB-31N19.4 RP11-641C17.1 TRGV10 RPL36AP6 SMIM1 AC108925.1 LPAL2 BOLL UBBP3 KCNMB3 RP5-890O15.3
